Organism: Xenopus tropicalis
Source: Alliance of Genome Resources disease annotations
Evidence codes: IEA electronic annotation

Associated genes (1):
- sh3tc2 (SH3 domain and tetratricopeptide repeats 2): implicated via orthology, IEA based on SH3TC2 (Hsa), Sh3tc2 (Mmu)

Disease: Charcot-Marie-Tooth disease type 4C
A Charcot-Marie-Tooth disease type 4 that has material basis in homozygous or compound heterozygous mutation in the SH3TC2 gene.
Identifier: DOID:0110183
Synonyms: Charcot-Marie-Tooth disease, demyelinating, autosomal recessive, type 4C; Charcot-Marie-Tooth disease, demyelinating, type 4C; Charcot-Marie-Tooth Neuropathy, type 4C; CMT 4C; CMT4C
Parent terms: is a Charcot-Marie-Tooth disease type 4; is a autosomal recessive disease
